foot joint
Mus musculus, Alliance of Genome Resources curated wild-type expression

Identifier: EMAPA:32949
Parent terms: is a hindlimb joint; is a autopod joint; part of foot
Child terms with annotated genes: hindlimb interphalangeal joint (11); metatarsal-phalangeal joint (4); tarsal-metatarsal joint (1)
Aspect: anatomical structure

Genes expressed here (19):
- Htra1 (HtrA serine peptidase 1): (TS25, RNA in situ) PMID:14973287
- Trps1 (transcriptional repressor GATA binding 1): (TS21, RNA in situ) PMID:18054290
- Pclaf (PCNA clamp associated factor): (TS21, RNA in situ) PMID:16815099
- Sfrp1 (secreted frizzled-related protein 1): (TS23, RNA in situ) PMID:18729207
- Stc1 (stanniocalcin 1): (TS23, RNA in situ) PMID:11691643; (TS24, RNA in situ) PMID:11691643; 2 more
- Irx1 (Iroquois homeobox 1): (TS22, RNA in situ) PMID:20408909; (TS21, RNA in situ) PMID:20408909
- Sulf1 (sulfatase 1): (TS22, RNA in situ) PMID:18213582
- Sfrp2 (secreted frizzled-related protein 2): (TS22, RNA in situ) PMID:18729207; (TS23, RNA in situ) PMID:18729207; 2 more
- Ecm1 (extracellular matrix protein 1): (TS25, immunohistochemistry) PMID:11165938
- Irx2 (Iroquois homeobox 2): (TS22, RNA in situ) PMID:20408909; (TS21, RNA in situ) PMID:20408909
- Gdf5 (growth differentiation factor 5): (TS23, RNA in situ) PMID:18729207; (TS22, RNA in situ) PMID:23356643; 4 more
- Met (met proto-oncogene, receptor tyrosine kinase): (TS22, RNA in situ) PMID:11061428
- Tgfb1 (transforming growth factor, beta 1): (TS23, immunohistochemistry) PMID:3320058
- Col2a1 (collagen, type II, alpha 1): (TS26, RNA in situ) PMID:31874220
- Sox11 (SRY (sex determining region Y)-box 11): (TS22, RNA in situ) PMID:23356643
- Scx (scleraxis scleraxis bHLH transcription factor): (TS21, RNA in situ) PMID:30225906
- Sulf2 (sulfatase 2): (TS22, RNA in situ) PMID:18213582
- Dcx (doublecortin): (TS22, knock-in reporter) PMID:21162077
- Barx2 (BarH-like homeobox 2): (TS21, RNA in situ) PMID:15800003

Further genes annotated to more specific terms (7):
Chrd, Robo2, Igfbp5, Igfbp4, Slit3, Cdon, Robo1
